CoPV part of the periaqueductal gray
Mus musculus, Enrichr library Allen Brain Atlas

Set type: genes expressed above or below the brain average in a brain structure
Resource: http://www.brain-map.org/

Up-regulated or higher (301):
Cdhr2, Tmem89, Vwa3a, ZNF23, Col16a1, Tmpo, Plekhb2, Wdr77, Gbp7, Adgrg1, Slc25a18, Zfp521, Nme5, Arl10, Susd2, Dync2li1, Pax3, Arrb2, Cr1l, Grin3a, Mboat7, Pik3c2b, Tcf7l2, Eml2, Pwwp3a,
Stard10, Iqcg, Adgrv1, Th, Bpnt2, Cul4b, Cacna2d2, Tmx4, Lrrc43, Dync2h1, Foxf2, Fads2, Ppm1n, Gpr35, Dld, Tubgcp3, Rfx7, Marchf3, Cth, Phlpp2, Ppm1a, Tmem59, Pax6, Pdxk, Dmbx1,
Nap1l3, Cabyr, Nsun4, Terf2, Ubap2, Pkp1, Agxt2, Asl, Iscu, Foxj1, Mid2, Dnajc27, Sfn, Tuba1a, Actl7b, Nrip2, Ssr1, Aida, Pmvk, Ttc16, Hcrtr2, Def8, Dok2, Msx1, Mrpl4,
C14ORF93, Ambn, Igsf8, TMEM110-MUSTN1, C20ORF96, Pou4f1, Usp29, Spin4, Vps18, C14ORF166, Pkd2l2, Cib2, Sec24b, Ulbp1, Ebf1, Tspan6, Gpr171, Scgn, Agrn, Nrg3, Arhgef15, Comtd1, Nol7, Sri, Spata18,
Ccdc78, Hltf, KIAA1024L, Inpp5f, Slc8a3, Cd83, Srp72, Lpin1, Crebl2, Ccdc60, Baiap3, Plk5, Icmt, Actn2, Prdx6, Suclg2, Lratd2, FAM127C, Sebox, Sema6c, Ugt2a2, Bpifa3, Ifit1, Cfap52, Gprc5c,
Taf4b, Ywhag, Fsip1, Agtrap, Crebzf, Clcn7, Fxyd6, C17ORF80, Rwdd3, Tmco1, Frmd4a, Ppt2, Vwa5b2, Tst, Adss1, Cfap65, Arhgap19, Arrdc3, Vmo1, Fxyd3, Lefty2, Slc22a23, Otx2, Tm4sf1, Ankrd44,
Wwp2, C7ORF62, Ugdh, Adh4, Zfp467, Psme1, Musk, ZNF175, Axin2, Gspt2, Enkur, Zfyve16, Obi1, Ucn, Hsd17b1, Gpc5, Zbtb11, Pygb, Serpinf1, Slc17a6, Trim66, Abhd8, Ankrd52, Usp19, Ca3,
Npas1, C12ORF65, Creld2, Bend6, Prr18, Kcnk15, Padi4, Eri1, Dpy19l3, Zfp57, Bmp4, Sgo2a, Aldh4a1, Dgkq, Clnk, Slc24a4, Arpc1b, Cd69, Nkain3, Tbkbp1, Tapt1, Ece2, Ang, Doc2a, Cstb,
Zbtb2, Col11a1, Mkrn1, Zbtb7b, Zfp639, C8ORF82, Fez2, Ropn1l, Ogfod1, Atp13a2, MGC50722, Slc7a11, Tm2d3, Slc25a43, Odad2, Grin2d, Slc13a2, C17ORF98, Spp2, Fbxo10, Cd109, Fads1, Ube2j1, Ltbp3, Cfap100,
Smarca5, Etv4, Agl, Srd5a3, Ppp1r27, Gem, Atg2b, Prmt2, Amtn, Hexim2, C9ORF9, Rpl27a, Hvcn1, Tmigd1, Pole, Cdc7, Ankrd55, Tppp, H2ac15, Gpr156, Eddm3b, Lrr1, Ascl1, Oprl1, Dkk2,
Tekt4, Nif3l1, Ptchd1, Or1j1, Podxl2, Adamts3, Cdhr4, Opalin, Kif27, Drc3, Rbpms2, Haao, Lamp3, Cstf2, Ate1, Rassf1, Klhl1, Nipal3, Serpine2, Or2b11, Cachd1, Hdac11, Grem2, Tm4sf20, Fdps,
Pbk, C4ORF46, Zbbx, Snrpd2, Dnai3, Nos2, C1ORF189, Capn13, Pef1, Sqle, Got1l1, Aldoc, Ush2a, Nova1, Vamp4, Caskin1, Col15a1, Slc6a11, Ift81, Fam149a, Col4a2, Rpl13, Ppp1r3d, Rsad2, Dctn4,
Yars2

Down-regulated or lower (300):
Lefty1, Sox30, Adad2, Mfap4, FLJ22184, Hoxb5, Adra2a, Pfn4, Sash3, Coro1a, Rdh14, Wdr62, Tas2r142-ps5, Evx2, Dmrt2, Atp23, Uba7, Fbp1, Cry1, Lhx6, Gip, Rapgef6, Kif11, Grpel2, Angptl2,
C16ORF93, Ttc22, Qpct, Glrx2, Pard3b, Oc90, Rptn, Rab38, Pdia5, Ttc13, Stx2, Ipmk, CYP4A11, Rem2, B4galt2, Itih2, Mc1r, Bcl7c, Lars2, Scgb1a1, Noxo1, Mcee, Foxr1, Gcc2, Lipi,
Agr2, Zdhhc18, Bet1l, Hsd11b2, C7ORF31, Nutf2, Lum, TCTE3, Tnni3k, Manbal, CXORF57, INS, C8ORF33, Proz, Cldn17, Nat10, ZNF446, Nck1, Hs3st3a1, Commd1, Dhx40, Nxnl1, Prr5, Stk26, Trim47,
Rasgef1c, Prdx4, Sh3bgrl, Gdnf, Il17rd, Lcp2, Otol1, H3c8, Ninl, Med22, Prkab1, Fuz, Pebp4, Rbm44, Fkbp14, Tal2, Stard6, C9ORF152, LOC100129520, S100a14, Ifna4, Lin54, Gask1b, Ccl22, Tmprss6,
Cxcr5, Sec14l3, Ttc36, Rdm1, Gpr34, Oas1b, Rpain, Zfp770, Nup37, Ggt6, Nmi, Myl2, Itgb3bp, Cldn16, Faim, Sptlc3, Ace2, Hspb3, Nlrx1, Cip2a, Ppfia2, Rtl3, Rpl37, Unc5c, Nipa2,
Glb1l3, Tspan31, Tab2, Cop1, Slc30a10, ZNF705A, Crygb, Lama5, Il24, CHST6, Rpia, Mrpl38, Uggt2, C11ORF24, Cep152, Ddn, Xkr4, Irf4, Cdkn2aip, Cldn8, Mybpc2, Rcc1l, Serpine1, Cd226, Scp2,
Cfap70, Slc3a1, Jrk, Ccdc42, Lyg1, Itk, Mier2, Mob1b, Rab2b, H2az2, Brs3, Wrn, Adamts8, Cndp2, Xdh, Fcmr, Fndc3b, Dcc, Nlrc3, Thap7, Reep6, Tmem140, Rab40b, Foxr2, Polr2g,
Thyn1, Hao1, Myo5c, Cldn22, Elovl3, Krt24, Akap3, Prr16, Gins3, C10ORF82, Spata19, Foxo1, Slc15a2, Agbl1, S100a5, Habp2, A3galt2, Mrc2, Mlec, Prss22, Hyal3, Pspn, Ftsj1, Vsig1, Fgfbp3,
Baiap2l1, C19ORF40, Il17f, Sack1c, Evpl, Oas2, Dek, Htr7, CST9L, Slc16a12, Tesk2, Mgst2, Otop1, Hmgcll1, Cisd3, Ccdc38, Def6, A1cf, Hdac9, Hoga1, Hydin, Dpp7, Cntf, Fbxl8, Inpp5d,
Gstm4, Cplx4, Lvrn, Hpse, Uck2, C2cd4a, Lpo, Zc3h18, Cpxcr1, Ggh, Mtrf1l, Or52j3, Trh, Psmd10, Trim54, Prkd3, Cxcr3, Afm, Hrh4, Dennd4c, Lpin3, Lrrc58, ZNF469, Cfd, Myoz1,
Alpl, Tlr3, Trim27, Itih4, Kansl1l, Fap, Calu, C2ORF54, Tgm1, B3gat2, Rnf213, Procr, Zdhhc19, Sorcs2, Dbf4, Gata4, Shbg, TAS2R60, Cdkl3, Luc7l, Gcgr, CYP3A7, Tnfrsf8, Lcmt2, Fpr2,
A2ml1, Ccdc122, Kcnv1, Evc2, Ankle1, Cpxm2, Senp1, Rnf5, Or5a1, Pkp2, Klhl12, Hoxc5, Sp8, Brix1, Itgb6, Adam20, Itih1, Sftpa1, Ly86, Fabp4, Hbp1, Fst, Tm2d2, Pcdha2, Tlr5
